mmu-miR-1967
Mus musculus, Enrichr library TargetScan microRNA 2017

Set type: predicted targets of a microRNA
Resource: http://www.targetscan.org/

Genes (1596):
Trak1, Ddx31, Cst9, Myorg, Snx19, Tfec, Stk38l, Pea15a, Edc3, ZNF585B, Maoa, Pcbp4, Nsun5, Creb1, Srrm4, Nr2e3, Slc12a6, Aplnr, Foxp1, Zfp655, Tprg1, Dll4, Zbtb38, Ncs1, Kctd2,
Ttc4, Kcnh7, Pcdhga4, Npr3, Atrnl1, Kif1b, Thap3, Klhl32, Elmo1, Chst7, Itsn1, Cd3e, Zc3h12d, Scoc, Rmi2, Rab37, Dsg2, Chst3, Tnk1, Tmx3, Chic1, Cers6, Vsir, Ube2f, Asph,
Bmp8b, Gramd4, Hunk, Tmem130, Vps13c, Pes1, Zfp24, Srsf2, Sema5a, Cldn12, Fign, Tcf19, Nrk, Pcdhga1, Pex2, Sema6a, Ddr1, Prkd3, Ppt1, Tbr1, Smad3, Cbx5, Bltp3a, Strada, Mgrn1,
Selp, Arb2a, Jazf1, Rin2, Slc22a7, Pcdhga12, Habp2, Neil3, Ak2, Cacnb2, Gpr85, Hook3, Pdzd2, Noxred1, Isy1, Tax1bp1, Kdm2a, Mtm1, Speg, Vax1, Cpne7, Rhpn1, Igsf5, Galnt13, PMF1-BGLAP,
Fam124a, Ltn1, Prrg1, Ltbp2, Arhgef37, Zc3h12c, Igf2bp1, Cacng7, Cntln, Rgs22, Cul5, Erbb4, Rab11fip4, Shroom2, Ccdc97, Zkscan8, Psmf1, Vstm4, Rab9b, Ndfip2, Gfra2, Ranbp10, Pappa, Sh3pxd2a, Spef1,
Nphs2, Ppp1r10, Inpp5d, Jchain, Serf2, Ubn1, Fzd4, Mapk14, Bambi, Ildr2, Lamc2, Gba1, Mrpl17, Gid8, Plxdc1, Agpat5, Prox1, Tmem234, Oxtr, Plcxd3, Fbxo2, C2cd4c, Bcl7b, Ubr1, Stk32b,
Sec14l1, Tspan14, Slc22a13, Fzd5, Senp2, Isg20, Atf5, Atp10b, Samtor, Amer1, Tdrd6, Hpcal4, Prrc1, Otulin, Tril, Gjc2, Khnyn, Prr11, Lpcat2, Tm9sf4, Ube2r2, Tspan33, Sowahd, Hmgn3, Dlgap2,
CLEC18B, Yod1, Cd80, Nus1, Col6a6, Ppip5k1, Ppil3, Dnajc18, Gatad2a, Abr, Atp10d, Pcdhgc4, Pcdhgb4, Xk, Fzd1, Mbnl3, Stx17, Zswim6, Purb, Nsd1, Rora, Zdhhc15, Arnt, Fshr, Ism2,
Sh3glb1, Jph2, Atg13, Sh3rf3, Eef2k, Maml3, Naif1, Antxr2, Cst7, Arc, Cwf19l1, Adgra1, Lcn15, Nsun4, Zfx, C12ORF76, Ppm1k, Cc2d2b, Fmn1, Rundc3a, Lamc1, Caml, Klhdc8b, Nlrp3, Fzd3,
Zfp618, Usp9x, Olfm1, Rps6ka6, Hk3, Sh3bgrl2, Sh2d1b1, Tmtc2, Lrrc41, Hycc2, Trhde, Cxcl13, Cers3, Nbeal2, Tom1l2, Cfap97, Sh3pxd2b, Wwc1, Plxna3, Cep41, Cyb561d1, Bcam, Sort1, Mknk1, Atp5mg,
Parvb, ZNF286B, Zc3h7b, Tent5a, Larp6, Scamp1, Mybphl, Lrrc15, Pcyox1l, Tmx4, Ascc3, Dcun1d1, Dmac2l, Celsr3, Tbx3, Acsl6, Ikzf3, C1qc, B4galnt1, Slc24a4, Sobp, Prkab1, Nudt3, Hlcs, Aldob,
Arid1a, Tmem94, Cert1, Fgfr4, Fbn1, Cpsf7, Pcdhga5, Slc38a12, Eef2kmt, Yaf2, Ttk, Ankrd28, Ltbp1, AU040320, C11ORF49, Sidt1, Ms4a2, Arhgap11a, Cldn2, Tor3a, Msn, Inhbc, Zfp512b, Nptxr, C1ORF226,
Eea1, Fev, Macc1, Nbl1, C2ORF69, Sptssa, Smim12, Pcdhga2, Srek1, Satb1, Sh3kbp1, ZFY, Syn1, Olfm4, Mlph, Cd274, Arhgef12, Ago2, Apobec2, Mthfs, Cux1, Cd300lg, Cebpg, Asb12, Epg5,
Rassf8, PCDHGB3, Rbm45, Ift74, Tmem123, Zfp592, Ccbe1, Zfp771, Ehd1, Fads2, Pik3cd, Rims3, Ifi209, Isx, Dnaaf3, Mcf2l, Parp8, Nipa1, Cyld, Chrdl1, C16ORF72, Megf11, Gpat3, Katnbl1, Adarb1,
Gpr52, Cdh23, Pcdhga3, Luzp1, Ccdc124, Ctxn1, Stpg3, Tspan18, Nedd4, ZNF282, Csnk1g1, Ppp1r3c, Retreg3, Slc25a36, Mapk1, Plcg1, KIAA0100, Strip2, Drd2, Bach1, Sik1, Gatad2b, Pou2f2, Hip1, Cdkn1a,
Sprr1a, Rab22a, Pttg1ip, Nr4a3, Tafa4, Dlx2, Pde4a, C16ORF95, Thrap3, Gja1, Syt2, Zfp507, C18ORF25, Eln, Capn8, Cops3, Kcnip2, Six4, Tfcp2l1, Trpc6, Spns2, Zfp704, Gpx6, Rho, Pcdhga10,
Ldlrad3, Itch, Tes, Plau, Pnpla8, Krt77, Trim66, Ppcs, Tex22, Aurka, Rabep1, Rnf217, Htr2c, Alg10, Calu, Sapcd2, Mllt6, Cd40lg, Rgmb, Cacng4, Atf3, Col10a1, Iqgap1, Ago4, Umod,
Prkacb, Nup210, Dsn1, Gltpd2, Sema3a, USP6, Slc38a2, Rspo3, Pcdhgb2, Lrrc8b, Cpa4, Kcnj16, Tacr1, Smoc1, Plekhb1, Oprm1, Mtcl3, Ganc, Gk, Rnf44, Phf14, Slc39a14, Pak2, Grin3a, Rbm7,
Tfap2a, Mfhas1, Tmprss13, Trim67, Camsap1, C16ORF87, Fgf14, Calca, Cpne8, Mecp2, Dclre1b, Senp7, Alg9, ZNF449, Ugp2, Cxcr6, C12ORF49, Necab1, Adra2b, Grm1, Pim1, Kcnq4, LINC01565, Cacna2d2, Cplane2,
Hoga1, Pla2g4d, Dusp8, TVP23C, Usf3, Kmt2a, GAGE1, Lyrm4, Shroom4, Dgcr8, Stac, Fmnl3, Rnmt, Pcdhga8, Or9q1, Glis3, Polr3g, Cyth3, Gtpbp2, Psapl1, Fcer1g, Plxna2, Pa2g4, Csf1, Zfand1,
Rnf43, Aldh7a1, Svep1, Ola1, Mpig6b, Rufy3, Tmem163, Fbxo21, Tor1aip2, Ppp2r5b, Tbc1d9b, Agap1, Nr5a1, KIAA0408, Wdfy3, Rnf216, Pctp, Slc16a2, Galnt6, Gnl3l, Dpf2, Urod, Lancl1, Ttbk1, Rapgef6,
Cep120, Pex5l, Zic5, Cdx2, Tnfsf15, Pcdhgb6, Tmod2, Nxn, Capn6, Smcr8, Bbs1, Xrra1, Chrm1, ZNF648, Unc5b, Grik3, Tbc1d22b, Vamp2, Thy1, Alpi, Rundc1, Pcdh19, Ush2a, Crem, Tmem144,
Pcdhgb7, Dnajc9, Rspo2, Synpo2, Ywhaz, Ado, Rpp30, Hdhd2, Apbb1, Cby1, Atp2b1, Il1rap, Sorcs1, Tmem192, Tmem164, Ralgapa2, Vgll4, Aak1, Proser1, Tub, Slc49a4, Rhobtb3, Slc35c1, Lyplal1, Hcfc1,
Exoc6, Slc35f5, ZNF286A, Kbtbd8, Psme4, Kif5b, Angptl7, Ece1, Cmtm4, Tfdp2, Arf3, Ss18, Kcna6, Cacna1e, Galnt17, Prrt1, Mcph1, Hddc2, Cox7a2l, Ccnyl1, Gucy1a1, Smg7, Tubd1, Ddn, Lrp8,
Pip4k2c, Acvr1c, Ank, Rab11b, Prdm1, C15ORF62, Cop1, Dipk1a, Ppp2r2c, Gfus, St6gal2, Satb2, Add1, Abcc1, Sorcs2, Pou2f1, Acbd5, Chst4, Stom, Prkab2, Gpr173, Tox3, Rap2a, Lmln, Arhgef9,
Lrtm2, Odf2, Rell1, Atp6v0a2, Hypk, Sack1c, Wscd1, Sgcd, Ptgfrn, C1galt1, Stard8, C10ORF105, Hk1, Ndufa9, Cd300lf, Itgax, Fgd4, Cpne1, Slc30a7, Syk, Dnajc5, P2rx2, Dgke, Pfkfb3, Ptpn14,
Coa5, Tsn, Kirrel3, Prickle2, Sptb, Cys1, Nsl1, Vgll3, Cxcr5, Nova1, Cntn2, Stat5a, Ppp2r2a, Sprn, Ptgfr, Tmem43, Cxcl12, Mycbp, Gdap1, Sspn, Ehf, Smarcad1, Mbtd1, Dkk1, Tie1,
Epha5, Mmut, Nrros, Negr1, Slc6a17, Kalrn, Exd2, Dtx4, Kcnab1, Erc1, Nalf2, Trmt1l, Klf16, Adam22, Fbp1, Cxxc1, Cabp7, Focad, Galnt9, Tef, Tppp, Bcan, Xkr5, Ppp1r9a, Unc45a,
Epha8, Stimate, Ednrb, Sorbs3, Scai, Samd5, C6ORF223, Ptpa, Runx2, Taok2, Zfyve19, Itpr2, Spon1, Map4, Fbxo45, Nkx3-2, Acox3, Mrgbp, Arhgef15, Bpifa1, Gfpt1, Cyp26b1, Lrrtm4, Sntb2, Gstm2,
Prelp, Xpo4, Sec22a, Ppm1b, Fam220a, Larp1, Igf2bp3, Cnksr1, Adap2, Grm6, Mllt10, Galnt10, Draxin, Brd3, Kcmf1, Pakap, Cntnap2, Glyctk, Ampd2, Cyp19a1, Srek1ip1, Pcdhga7, Mycl, Apof, Suox,
Mbd1, Syt14, Atp11c, Dlgap1, Ubxn4, Vat1l, Hipk2, Pcdhga11, Otulinl, Mdga1, Neurl1a, Golgb1, Porcn, MYEOV, Frmd4a, Slc25a22, Lcn6, Cnot6l, Stk16, Slc6a2, Fam171a1, Gigyf2, Aar2, Eml4, Baz2a,
Ska2, Pnma1, C17ORF102, Caln1, Clcn4, Rab11a, Nanos1, B3gnt6, Zdhhc9, Agpat1, Cd83, Fras1, Rnf13, Trim44, Emb, Unc5c, Cltb, Tram2, Pcdhgb1, Spin4, Trim11, Gabrr1, Spock2, Add2, Fads3,
Pou4f1, Nrarp, Abca1, Gpr26, Jakmip3, Gmeb2, Mlec, Erlin1, C11ORF58, Hlf, Zdhhc8, Ldoc1, Enkur, RPS10-NUDT3, Selenoi, C18ORF54, Pnma8b, Dcc, Fosl2, Neto1, Vipr2, Tpbg, Cimap1a, Kidins220, Nucks1,
Cdkn3, Pirt, Pcdhgc3, ST20-MTHFS, Mmp15, Wipf2, Wnt2b, C6ORF89, Slc31a1, Slc1a2, Nav2, Nup58, Grin2a, Orc4, Syt1, Sptbn1, Itgav, Rabl3, Syngr2, Nrcam, Myrf, Ddr2, Usp32, Ubr7, Zfand3,
Cnksr2, Manea, Erbb3, Abca9, Samd12, L3mbtl4, Bnipl, Dennd2d, Ngly1, Rflnb, Zdhhc3, Dtna, Grm5, Syt12, Zcrb1, Prune2, Ferry3, Polk, Tnpo1, Dync1li1, Memo1, Zwilch, Meaf6, Plekhg3, Mpz,
Pitpna, Jmy, Ppp1r3b, Gja5, Med13l, Itga10, Arhgef33, Pxmp4, Clasp1, Pip4k2b, Dyrk1b, Lrrc26, Hltf, Dpp9, Rcc2, Slc23a1, Prss46, Ptprk, Susd4, HTR3E, Arrb1, Cit, Cntfr, ZNF839, Brap,
Klf6, Ifi44l, Rbm20, Chmp1b, Pid1, Mtmr10, Man1b1, Sys1, Cldn16, Fnip1, Rac2, Pdxk, Cipc, Pheta2, Rd3, Csrnp3, Ssh2, Kctd1, Bach2, Pcgf5, Pkn2, Nfe2l1, Bmp8a, Vapa, Ppm1f,
Itga4, TPD52L3, Prx, Txndc16, Rbm15b, ZNF324, Arl3, Sox5, Ttc33, Dcx, KIAA1257, Ptpro, Cables2, Sema3d, Katnal1, Dip2c, Casp6, Clec16a, Sdr42e1, Cav2, C15ORF53, Trpm4, Thumpd1, Ccdc6, ZNF470,
Otud4, Cxcr4, Ppcdc, Nipa2, Miga1, Sestd1, Arel1, Herc4, Triqk, C8ORF46, Chrd, Rgma, Tafa5, Ino80, Chml, P2rx7, Ppp3r2, Prkch, Gprc5a, Polr3d, Pcmtd2, Stn1, Eno2, Atxn7l3, Itpripl2,
Ssh1, Dnmt3a, Pcdhga6, Tmem200b, Spry3, Samd9l, Brwd3, Enpp1, Cadm2, KIAA1324, C17ORF107, Clec4f, Ppm1n, Ocstamp, Osbpl9, Atf6b, PRR23C, Zbtb43, Mfsd11, Ndrg4, Rnf14, Irak3, Fbxo9, Cd22, Trps1,
Plekha8, Txlnb, Cyp4v3, Asap3, Or2h1, PBOV1, Il16, Tecpr2, Btbd7, F2, Myrip, Prkg1, Zdhhc22, Camkv, Cx3cl1, Rsbn1, Nkd1, Insyn2b, Fmo2, Zc3h12a, Plekhb2, Hs6st3, Trim9, Aff3, Irx4,
Pmf1, Wnt4, Saraf, Il36rn, Cdk10, Mis18bp1, Trim62, Api5, Ccnd2, Pde10a, Ubac2, Cds2, Wt1, Setbp1, Pard3, Krt75, Usp31, Pcdh9, Acsm5, Nr3c1, Lmo4, Adcy4, Atxn1, Lrfn4, Nde1,
Zfp652, Adamtsl4, ZNF169, Scarb2, Pde7b, Cdk9, Cngb3, Kpna6, Megf9, Gpr3, Slco2a1, Thsd4, Chrnb4, Snx21, Mrm3, Htr6, Hoxc10, Rnf4, Phf24, Hipk1, Slc6a8, Gtf3c5, Kndc1, Brd4, Adora2b,
Mon2, Arhgap36, Tmem39b, Cenpp, Rnf149, Irs1, Cep44, Srgap3, Zcchc7, Tlcd4, Rnf19a, Slc4a11, Tspan9, Sytl4, Adck2, Slc6a15, Ndrg3, Lix1, Mcts1, Relt, Desi2, Cd96, Prdm16, Pank3, Mical3,
Adcyap1, Arhgap25, Vdac1, Dok6, Parp11, Dmbt1, Gk5, Man1a2, Kansl1, Osbpl2, Rad23a, Lrch2, Sap30bp, Plagl1, Prmt1, Ints6, Ark2c, Lman2l, Nppa, Armc5, Osgin2, ZNF384, Ube2ql1, Xpo7, Ccdc50,
Kremen1, Tenm4, St6gal1, Hoxb5, Zdhhc19, Uba6, Aff4, Ubiad1, Nsd2, Gpsm1, Tmed7, Bag4, G6pdx, Vsx2, Rybp, Fbxo41, Slc30a8, Smg5, Lef1, Tbx6, Clec18a, Sptbn5, D630045J12Rik, Krt86, Otud3,
Zfp385b, Sfrp1, Vps53, Pcdhgb5, Zxdc, Specc1l, Stxbp5, Cerkl, Vopp1, Lmo3, DCANP1, Psme3ip1, Xpo6, Bzw1, Unc119b, C1QTNF8, Kpna1, Cd8b1, Scaf11, Inka2, Fbxo28, Cdh6, Fbrs, Dnajb12, Fxyd7,
Ptar1, Tmem64, Med13, Rab2b, Snph, Msi1, Spag8, Zscan26, Eml6, Vangl1, Gramd2b, Runx1t1, Osbpl8, Tmem154, Pbxip1, Nxf1, Iqsec3, Adgrg2, Slc60a1, Asgr2, Ppargc1b, Shroom3, Bop1, Snx1, Gjc1,
Setd7, Col18a1, Arf6, Rims4, Rab6b, Gtpbp1, Pafah1b2, Bloc1s6, Gtf2h1, Tnfaip8l2, Fstl1, Rnf222, ZNF274, Akt3, Cdc50b, Igfbp5, Cntf, Hs6st1, Rdh10, Mpdu1, Dele1, Cnga3, Mcemp1, Styx, Sp7,
Wasf2, Esrrg, Akap5, Sike1, Sema4b, Csnk1a1, Cyb5d1, Cbs, Zfp661, Fgfr2, Atp2b2, Cntnap4, Nemp2, Myo1d, Pycr3, Col5a2, Zbtb34, Fignl2, Rnf122, Kcnq3, Bnc2, Dnajc22, CYP4F11, Nrg1, Ercc4,
Nt5e, Amot, Ankrd54, Dock1, Bcat1, Srsf10, Magix, Adamtsl1, Spast, CLEC18C, Ddx19a, Fastkd5, Pi15, Armcx6, Thap11, Ptbp1, Dynlt3, Tmem151b, Pde2a, Ubl5, Tbc1d16, Gpbp1, Tle3, Aldh3a2, Htt,
Lhfpl3, Ncam1, Rtn4rl1, Rpa1, Slfnl1, Stac2, Atp5f1c, Mkx, Ddo, Impact, Hhipl1, Spred1, Camk2n2, Mblac2, Smad9, Kif1c, Gimap8, Tmtc1, Ibsp, Calr3, Ikzf4, Adtrp, Ets2, Rnaseh2c, Sh3tc2,
Zmiz1, Lpp, Prkaa2, Dhx35, Ldlrap1, Dennd1b, Sipa1l3, Bcl3, Srsf11, Ssbp2, Gas7, Pom121, Rimkla, Dazap2, Atn1, Egr1, Zbtb40, Mrpl30, Ids, Cd300a, Nxph3, Clpb, Spopl, Sub1, Spata13,
Mapk8ip3, Igf1r, Bglap, Jmjd8, Pik3r5, Rbbp8, Fam135b, Pkp1, Ak3, Umodl1, Prr29, Mpl, Slc36a1, ZNF213, Pcp4, Traf6, Fis1, Prr15, Kcna1, Oxsr1, Hs3st4, Ube2k, Pld5, Inpp5a, St8sia4,
Prrx1, Tmcc3, Sdk2, Cttnbp2nl, Zfp865, Cdc25b, Gns, Amigo1, Susd6, Rnf170, Dstn, Garin5b, Rbfox2, Nrip1, Rprd2, Plgrkt, Tmem167b, Nrg3, Mettl27, C17ORF53, Ly6g5b, Mthfr, Alpk3, Slc8a3, Dnajc15,
Cep72, Irx2, Mga, Elf5, Treml2, Txndc5, Vps37a, Tspan7, C9ORF43, Zdbf2, Slc26a4, Hif3a, Adrb3, Cacna1c, Tshz2, Tyro3, Fam20b, Rad54b, Pi4k2a, Tnrc6b, Lzts1, Clcn3, Klhdc10, Ky, LCN1,
Lamc3, Atg2b, Emp1, Smg1, Hdac7, Pcdhga9, Mlx, Tacc1, POM121C, Nfrkb, Mex3c, Xpnpep3, Mgat4a, Urb1, Dctd, Slc25a53, Tmcc1, Fcer1a, Arl13b, Myh15, Ube2a, C11ORF45, Pak5, Enah, Gpc6,
Nup54, Emcn, Cplx2, Scd1, Esyt2, Spry4, Fgf13, Cyp1b1, Mctp2, Ctbp2, Ubn2, Slc2a8, Wdr6, Prim2, Pomt2, Hnmt, Zscan22, Dnajc13, Bmpr2, Cpne5, Gfap, Slc6a1, Nampt, Smyd4, Pip5k1a,
Zfp532, Aff1, Slc24a2, Hapln4, Cep164, Thsd7b, Elmod1, Pclo, Sel1l2, Casp3, Dlx3, Ddx3x, Cacng2, Tbc1d2, Mafk, Arid3b, Pdp1, Sgms2, Insr, Ifnlr1, Zmiz2, Gemin5, Aff2, Qrfpr, Atad2b,
Kif13a, Cdk5r1, Cd44, Hnf4g, Tpp1, Fahd1, Uba5, Prok2, Ctdnep1, Dyrk1a, Opcml, Hgd, Stx5a, Ptpra, Tmod4, Cilp2, Mfap5, Fam13b, Nav1, Hoxd3, Copz2, Nid1, Ptprq, Cd109, Prlr,
Slc5a12, Nhlh1, Clba1, Tppp3, Cldn19, Brsk2, Sbno1, Gja4, Krt80, Henmt1, Gpatch8, TP63, Ikzf1, Mpzl1, Sec61a2, Rab11fip1, Vps25, Trim40, Fat4, Mpped2, Trim41, Cgref1, Eda, Slamf8, Tns4,
Slc16a12, Ribc1, Akr1b1, Ppp2r5d, Ube2d3, 2900026A02Rik, Eif4ebp2, Meis2, Klc3, Cdon, Slc45a4, Nanp, Bbx, Alx4, Ccm2l, Zscan20, Prpf38a, Csdc2, Rs1, Pin4, Lck, C7, Epb41l4b, Slc2a12, Mbp,
Rab28, Pax6, Zfp609, Slc6a19, Slc34a2, Myct1, Dennd4b, Tcf12, Pcdhgc5, Fkrp, Seh1l, Cxcl17, Lrrc32, RBM23, Bclaf1, CYHR1, Yap1, Irs2, Txlng, Atad3a, Hcn3, Lsm14b, Eif2ak3, Smc2, Ccng2,
Cdo1, Arhgap28, ZNF275, Atf7, Shisal1, Pbx2, Ptpn7, ZNF398, Tpm1, Cdc14b, Tbc1d10c, Dmxl1, Itga1, Fbxl20, Phtf2, Commd8, Ppp1r9b, Esrp2, Slc35g1, Zmat3, Prkaa1
